Organism: Homo sapiens
Source: Harmonizome dataset HMDB Metabolites of Enzymes
Set type: metabolite
Association: protein-metabolite associations by manual literature curation
Measurement: association by literature curation

Genes (46):
B3GALT5 B3GNT5 B4GALNT1 CD1A CD1B CD1C CD1D CD1E CPTP GBA2 GBGT1 GLTP GLTPD2 GM2A GPAA1 HEXA HEXB LBP NEU1 NEU2 NEU4 NPC2 PIGA PIGB PIGC
PIGF PIGG PIGH PIGK PIGL PIGM PIGN PIGO PIGP PIGQ PIGS PIGT PIGU PIGV PIGW PIGX PIGY PIGZ PLEKHA8 PLEKHA8P1 ST3GAL5

Set: Ganglioside GM3 (d18:1/26:0)
Link: http://www.hmdb.ca/metabolites/HMDB04850
